ZNF461 (zinc finger protein 461)
Homo sapiens, ChEA3 tissue library, skin

Content: genes co-expressed with the factor in samples of this tissue

Co-expressed genes (300):
TRIM73, FN3K, RP4-701O16.5, BCL2L14, RHBG, RBFOX3, PKD2L2, MAP3K15, RP11-570L14.1, RP13-198D9.4, SWSAP1, ACSL6, RSPH10B2, CTC-543D15.1, RP11-229P13.2, SULT2A1, CTD-2521M24.4, USHBP1, HRG, CATSPERG, GFI1B, HCAR1, RP5-859M6.1, INGX, DIRAS2,
RP11-551L14.4, GP2, SLC36A2, CCL16, DYNC2LI1, OR7D2, SIGLEC10, E2F3P2, RP11-515E23.1, AL354828.2, PDZD7, IAPP, MYH7B, RP11-492D6.3, SLC22A9, CTB-134H23.3, ZNF554, ATP1A4, RP3-499B10.3, MIXL1, NIM1K, TMEM191C, LRMDA, RP11-347C12.3, Z97634.3,
ELOCP33, OLA1P2, RP11-111M22.2, CCDC159, MOGAT3, ATP5F1EP2, AC092933.4, CABP4, BNIP3P28, SLC13A5, HSCB, TSLIG1, KB-1980E6.2, CFAP74, CLEC4M, RP5-961K14.2, RP11-820K3.3, CH17-60O17.11, IGHVII-44-2D, DMBX1, TMEM236, ZNF713, PDE4C, CTC-454I21.3, TMEM105,
TMEM266, NSRP1, FFAR2, CCDC27, FER1L5, RP11-395E19.5, AC005042.1, AC006499.9, AC008622.1, AC009121.1, AC011380.1, AC012363.1, AC016734.1, AC018902.1, AC022210.1, AC026449.1, AC055866.1, AC063956.1, AC063956.2, AC069499.1, AC073130.2, AC104581.1, AC105009.1, AL138751.1, AL158839.1,
AL162426.1, AL356135.1, AP001888.1, CH17-184J24.2, CH17-184J24.3, CH17-184J24.4, CH17-220P3.1, CH17-220P3.2, CH17-220P3.3, CR759815.1, CR847794.1, CT476828.15, CT476828.7, CT476828.8, GU182339.6, GU182343.5, GU182351.11, GU182354.3, GU182354.5, GU182358.3, IGHD1-1, IGHD1-14, IGHD1-20, IGHD1-26, IGHD1-7,
IGHD1OR15-1A, IGHD1OR15-1B, IGHD2-21, IGHD4-11, IGHD4-17, IGHD4-23, IGHD4-4, IGHD4OR15-4A, IGHD4OR15-4B, IGHD5-12, IGHD5-18, IGHD5-24, IGHD5-5, IGHD5OR15-5A, IGHD5OR15-5B, IGHD6-13, IGHD6-19, IGHD6-25, IGHD6-6, IGHD7-27, IGHV1OR16-2, IGHVIII-22-2, REXO1L10P, RP1-66C13.2, RP11-145M9.2,
RP11-147B8.3, RP11-157B13.10, RP11-23E10.5, RP11-324E6.8, RP11-32B5.4, RP11-483E23.12, RP11-536P16.11, RP6-166C19.17, RP6-166C19.18, RP6-166C19.20, RP6-166C19.23, SPDYE13, TRBD1, TRDD1, TRDD2, TRDD3, USP9YP24, VN1R105P, WI2-1043J20.1, XXBAC-BCX105G6.11, AC010518.3, RP11-1437A8.2, CTD-2057D4.2, NMTRS-TGA3-1, IGHVII-67-1,
REXO1L9P, RP11-529J17.5, TRIM60P10Y, CTD-3216D2.4, RP11-76H14.5, RP11-468N14.8, RP4-655C5.7, RP11-413N13.1, AL049872.1, IGHVIII-67-3, RP11-586K12.5, IGHVIII-26-1, USP9YP16, IGHD3OR15-3A, IGHD3OR15-3B, RP11-726G23.8, IGLV3-31, GU182352.6, ELOCP10, ELOCP34, DNAJC19P2, AC006445.1, AC010518.2, GU182338.2, ELOCP12,
ELOCP6, AC008641.1, ADAM29, IGHVII-20-3, RP11-147B8.2, TSPY16P, RP11-373F14.1, RP11-536C10.22, RP11-598G2.1, UBDP1, SLC25A1P2, RP1-81D8.6, RAB9AP5, GNG5P1, USP9YP33, AC126407.1, LL22NC03-102D1.16, KRT18P53, IGLVVII-41-1, RP11-27G13.5, RP11-5K16.3, NUP210P2, IGHVIII-67-2, GU182353.5, RP11-144A16.5,
RP11-586K12.7, AC111200.2, IGHVIII-25-1, RP11-390C19.1, AC137675.1, IGLVI-42, AC098784.1, CH17-223I5.10, AL135842.1, TSPY23P, RP11-536C10.17, IGHVIII-5-1, RP11-373F14.2, AC007967.2, RP11-475F14.1, XXBAC-B33L19.10, AC017019.1, GU182343.7, USP9YP35, LA16C-60G3.5, CYP1A2, RP1-37N7.7, WI2-2221J1.1, AC010154.2, IGHVII-65-1,
RP11-507A3.1, AC009892.2, YWHAEP2, AC137527.2, RP11-284H12.1, RP11-856M7.7, CTC-281M20.3, DBET, IGHVII-53-1, PNPLA4P1, RPS28P1, TSPY24P, RP11-1118M6.2, RP4-608O15.4, CRYGGP, TRAPPC2P8, RP11-317O24.3, IGHVIII-47-1, USP9YP12, MRPS18BP1, RP11-483E23.10, RP11-139F9.1, CT476828.1, CT476828.10, CT476828.12,
CT476828.13, CT476828.14, CT476828.16, CT476828.17, CT476828.18, CT476828.19, CT476828.2, CT476828.23, CT476828.24, CT476828.25, CT476828.3, CT476828.4, CT476828.6, CT476828.9, ELOCP9, RP11-5C23.4, RP11-677O4.5, AC005176.3, ZNF99, RP11-272G22.1, RP11-762J3.1, TRDJ1, RP6-166C19.12, RP6-166C19.13, RP6-166C19.15
